AFDR
Caenorhabditis brenneri, WormBase anatomy annotations

Amphid finger cell, neuron associated with amphid sheath

Identifier: WBbt:0003991
Parent terms: is a lateral ganglion right neuron; is a AFD; is a head neuron; is a embryonic cell; part of amphid right sensillum

Genes expressed here (2):
- Cbn-gcy-18 (Guanylate cyclase): WBPaper00046365
- CBN10273 (CBN-GCY-8 protein): WBPaper00046365
